# MAP2K6

Organism: Homo sapiens
Source: Harmonizome dataset Pathway Commons Protein-Protein Interactions
Set type: interacting protein
Association: protein-protein associations from low-throughput or high-throughput protein-protein interaction data
Measurement: association by data aggregation

mitogen-activated protein kinase kinase 6. This gene encodes a member of the dual specificity protein kinase family, which functions as a mitogen-activated protein (MAP) kinase kinase. MAP kinases, also known as extracellular signal-regulated kinases (ERKs), act as an integration point for multiple biochemical signals. This protein phosphorylates and activates p38 MAP kinase in response to inflammatory cytokines or environmental stress. As an essential component of p38 MAP kinase mediated signal transduction pathway, this gene is involved in many cellular processes such as stress induced cell cycle arrest, transcription activation and apoptosis. [provided by RefSeq, Jul 2008] (NCBI Entrez Gene Database, 5608)

Genes (155):
FASLG, FCGBP, CDON, TAB3, EIF2A, LMO4, CXCR3, PAK6, GADD45A, IL20RA, MAP2K4, COPA, RRBP1, SLC25A23, GADD45B, CDH15, MAPKAPK2, ABL1, ANXA6, MYL6, IRAK1, NDRG1, CAB39L, NDFIP2, CXCL10,
TRAF2, TXN2, CXCL11, MAPK11, CTNNA2, TAB1, MAPKAPK5, MAP3K6, PTEN, PTGDS, AIFM1, MLH1, STAT4, CALM1, PF4, SELENBP1, MAP3K10, RPS2, VAMP8, GADD45G, NCF4, AGR2, IKBKG, JAK1, PLPP2,
FAS, CXCL9, RPS5, PTPRH, MAP3K2, PRKACA, ZER1, CTNNB1, PKN1, EXOC3, SQSTM1, FLNB, ALDOA, LGALS4, IL6ST, MAP3K5, RAD23B, BRAF, TMSB4X, MAP3K7CL, HSF4, VPS51, RELA, TAOK1, GSTP1,
TAOK2, IL6, CTSB, PMS2, ARAF, MAP2K3, APRT, MAPK13, CUTA, TLR3, NONO, CDH4, PAK1, FLNC, CKAP4, CKB, ACER3, ASS1, MAP3K3, SMAD7, MAPK12, RAPGEFL1, ACTG2, NOD2, NDUFS8,
IGKC, SEC61A1, MAPK14, EEF1G, TRAF6, PTP4A2, IL6R, UBC, TAOK3, MAP3K1, SPTAN1, SPAG9, CAMK2B, MAP3K7, BNIP2, EEF2, SERPINF1, NOD1, ANXA2, MAPKAPK3, ABHD16A, CTNNA1, CDH2, DCTN1, DDX47,
MAPK8, DES, CLIC1, ACTG1, IRAK2, TRIM23, STAP2, ABCC3, ELP6, NT5C3B, PARP12, MUC2, TPRG1L, ACO2, TAGLN, CAPN5, HSD17B3, CDC42, LRRK2, RPS16, BOC, FBXO31, PARVA, PLCB2, GABARAP,
FBXO32, RIPK2, MAP3K8, MAP3K4, TAB2

Link: http://www.ncbi.nlm.nih.gov/gene/5608
